PMC3058407 F1
Homo sapiens, Enrichr library PFOCR Pathways 2023

Study: PMC3058407
Set type: genes read from a pathway figure of a published paper
Resource: https://pfocr.wikipathways.org/

Genes (9):
BAX IRF3 NOD2 TBK1 TLR3 TLR4 TRAF2 TRAF3 TRAF6
